# GO0000303 response to superoxide

Organism: Mus musculus
Source: miEAA, miRWalk GO mature

microRNAs (9):
- mmu-miR-26a-5p
- mmu-let-7b-5p
- mmu-miR-30e-5p
- mmu-miR-27a-3p
- mmu-miR-210-3p
- mmu-miR-19b-3p
- mmu-miR-133a-3p
- mmu-miR-1a-3p
- mmu-miR-425-5p
